Relations of Homo sapiens GRHL3 in curated interaction databases, through Pathway Commons

GRHL3 interacts with CCL1 (IntAct) [PMID 33179750]; CXCL5 (IntAct) [PMID 33179750]; EAF1 (IntAct/BioGRID) [PMID 32296183]; ENKD1 (IntAct/BioGRID) [PMID 32296183]; GRHL1 (BioGRID/HPRD) [PMID 12549979]; GRHL2 (BioGRID/HPRD) [PMID 12549979]; IFNA5 (IntAct) [PMID 33179750]; IFNA8 (IntAct) [PMID 33179750]; IL17F (IntAct) [PMID 33179750]; IL21 (IntAct) [PMID 33179750]; IL37 (IntAct) [PMID 33179750]; PF4V1 (IntAct) [PMID 33179750]; PRMT1 (IntAct/BioGRID) [PMID 23455924]; PRMT5 (IntAct/BioGRID) [PMID 23455924]; PRMT6 (IntAct/BioGRID) [PMID 23455924]; RIPPLY1 (IntAct/BioGRID) [PMID 32296183]; TNFSF4 (IntAct) [PMID 33179750]; VSIG8 (IntAct/BioGRID) [PMID 28514442, 33961781].